Vax2 (ventral anterior homeobox 2)
Mus musculus, TFLink, small- and large-scale evidence

Targets (1):
- Pax6 (paired box 6)
